# BUB1

Organism: Homo sapiens
Source: miEAA, miRTarBase mature

microRNAs (67):
- hsa-miR-497-3p
- hsa-miR-30c-1-3p
- hsa-miR-4282
- hsa-miR-4756-3p
- hsa-miR-466
- hsa-miR-5680
- hsa-miR-548aa
- hsa-miR-450b-5p
- hsa-miR-670-3p
- hsa-miR-4790-3p
- hsa-miR-4529-5p
- hsa-miR-106a-3p
- hsa-miR-4714-3p
- hsa-miR-507
- hsa-miR-873-5p
- hsa-miR-548ap-3p
- hsa-miR-4713-3p
- hsa-miR-193a-3p
- hsa-miR-3159
- hsa-miR-8053
- hsa-miR-6861-5p
- hsa-miR-3941
- hsa-miR-4455
- hsa-miR-186-3p
- hsa-miR-6788-5p
- hsa-miR-340-5p
- hsa-miR-885-5p
- hsa-miR-4735-5p
- hsa-miR-8085
- hsa-miR-193b-3p
- hsa-miR-186-5p
- hsa-miR-638
- hsa-miR-6768-5p
- hsa-miR-4302
- hsa-miR-1273h-3p
- hsa-miR-4672
- hsa-miR-6847-3p
- hsa-miR-6731-5p
- hsa-miR-548o-3p
- hsa-miR-6717-5p
- hsa-miR-196b-5p
- hsa-miR-450b-3p
- hsa-miR-1323
- hsa-miR-548t-3p
- hsa-miR-557
- hsa-miR-574-5p
- hsa-miR-653-3p
- hsa-miR-539-5p
- hsa-miR-6878-5p
- hsa-miR-503-3p
- hsa-miR-196a-5p
- hsa-miR-595
- hsa-miR-769-3p
- hsa-miR-644a
- hsa-miR-6867-5p
- hsa-miR-3187-3p
- hsa-miR-30c-2-3p
- hsa-miR-3190-5p
- hsa-miR-3919
- hsa-miR-10b-3p
- hsa-miR-3678-3p
- hsa-miR-551b-5p
- hsa-miR-145-3p
- hsa-miR-450a-1-3p
- hsa-miR-3680-3p
- hsa-miR-298
- hsa-miR-6871-5p
